periventricular stratum of p1B
Mus musculus, Enrichr library Allen Brain Atlas

Set type: genes expressed above or below the brain average in a brain structure
Resource: http://www.brain-map.org/

Up-regulated or higher (301):
Abat, Acadvl, Acly, Acmsd, Adamts10, Adamts16, Agrn, Aldoc, Ang, Ankle2, Ankrd24, Ankrd34b, Ankrd55, Anks1, Anxa5, Ap3m1, Apeh, Arhgap19, Arhgdig, Arhgef15, Arhgef40, Ascc1, Ascl1, Asl, Asnsd1,
Atg9b, Atp13a1, Atp8a2, Bbs4, Bcat1, Bicd1, Bpnt2, C17ORF98, C18ORF54, C1ql2, C2ORF44, Ca13, Cables2, Carmil3, Cartpt, Castor2, Ccdc61, Ccdc78, Ccne1, Ccr8, Cd83, Cdh20, Cdh22, Cert1, Cgref1,
Chchd7, Chdh, Chpf2, Clic6, Clstn3, Cmas, Col11a1, Col16a1, Col4a2, Cox5a, Cpsf1, Crebzf, Ctbs, Dcstamp, Ddc, Decr2, Dennd10, Dennd1b, Dgkq, Dmbx1, Dnase1, Drd2, Dync2h1, Ece2, Egf,
Eif3i, Elovl5, Elovl6, En1, Epas1, Erp44, Esrrb, Etfb, Etv2, Exosc10, Exosc5, Fam120b, Fam161a, Fam8a1, Fau, Fcgr2b, Fggy, Fndc5, Foxa1, Foxa2, Gast, Gatad1, Gfra1, Ghsr, Glb1,
Glb1l, Gldn, Gmps, Got1, Got2, Gprc5c, Gpx5, Gyg1, Gys2, H2ac15, Hacd4, Hdac3, Hdac6, Hexd, Hk3, Hsdl1, Hspa9, Hspbp1, Ift88, Ikzf4, Inpp5j, Ints3, Iqcj, Kdm4c, KIAA1024L,
KIAA1377, Krt32, Krtcap2, Lancl3, Lefty2, Limk2, Lonp2, Lrch2, Lrrc24, Lrrc8b, Lss, Ltbp3, Magee1, Bap1, Map2k3, Map4k2, Ebf3, Mark4, Mon1b, Mrgprd, Mrpl19, Mrpl4, Mrps2, Mtor, Nap1l3,
NAT6, Ndufc1, Nenf, Neurl3, Nova1, Npas1, Nrg3, Ntn3, Ntng1, Nxph4, Odam, Or11h6, Or51d1, Orai1, Osbpl9, Otoa, P2ry14, Padi4, Panx2, Patl2, Pawr, Pcbp4, Pcdh11x, Pdcd2, Pdcd6,
Pdcl3, Peg3, Pgam1, Pgrmc2, Phactr2, Pilrb1, Pkhd1l1, Plb1, Pmvk, Pnliprp1, Pnoc, Poc1b, Popdc1, Postn, Ppargc1b, Ppip5k2, Ppl, Ppp1r16a, Ppp1r3d, Ppt2, Pptc7, Psmb1, Psme1, Ptchd1, Rab11a,
Rassf6, Rassf8, Rb1cc1, Rchy1, Rcn2, Ret, Rfx7, Rgma, Rgs10, Ring1, Rit2, Rln3, Rps17, Rps24, Rwdd3, Rxfp3, Sack1h, Sars1, Sav1, Sdf2, Sell, Sema5b, Sema6c, Serpinf1, Setx,
Sfn, Sh2d7, Slc13a2, Slc18a2, Slc38a2, Slc39a13, Slc6a11, Slc6a3, Snrpd2, Snx33, Snx6, Socs3, Spin4, Spint2, Spns3, Spred2, Spsb2, Ss18, Stard10, Stard9, Taar5, TAZ, Tbc1d16, Tent5a, Tgfbr1,
Th, Thada, Tifa, Tigd2, Timp1, Timp4, Tkt, Tm2d3, Tm4sf1, Tm4sf20, Tmem192, Tmem40, Tmem61, Tmem89, Tmx2, Tmx3, Tnfrsf13c, Tph1, Trim29, Trim56, Trmt2b, Tspan12, Ttc39b, TUBA3E, Tubb3,
Tubgcp3, Twist2, Ubap2, Ucn, Urm1, Use1, Vamp2, Vapb, Vat1, Vcp, Vps18, Vps4b, Vwa3a, Vwa5b2, Wdfy4, Wwp2, Xbp1, Xrcc3, Zbtb2, Zbtb7b, Zfp2, Zfp385a, Zfp521, Zfp652, Zfp879,
Zmat3

Down-regulated or lower (300):
Serpinb11, Irak4, Gata6, Or13a1, Dpp4, Xaf1, Gcat, Rbm28, Alg10, Zfyve26, Rpusd4, Fbxo48, Myl2, Or13j1, Atp23, Klk7, Has1, Acer3, Pth, Pard3b, Marchf10, Prokr2, Plag1, Tert, Ern1,
Klhl28, Tufm, Sp6, Cdkl3, Hoxd4, Nr1d1, Ddn, Bet1l, Pcdhb15, Krt76, Fitm1, CXORF57, Sgca, Spty2d1, Il24, Larp4b, Tssk4, Grk1, Cep57, Pggt1b, Hsf5, Nrn1l, Tmem144, Krt34, Arid3a,
Tigd5, Slc34a3, Or51a7, Nans, Prss46, Rs1, Ino80c, Tbx19, S100a5, Dele1, Wdr41, Brms1, Gnrh1, Prpf4b, Ankle1, Creb3l2, Evpl, Spata19, Adra2a, Hycc1, Slc6a2, Cfap70, Nup37, Tnfrsf1a, Pla2g4f,
Usp1, Cplx4, Hoga1, Cd93, Tmem37, Nmur1, Vegfc, Tmem88, Mrpl52, Cct6b, Or4k1, Slc66a1, Gpr63, Cldn4, Tgm1, Cldn8, Lcn8, Fbxo17, Oc90, B3galt4, Zfp322a, Serpine1, Cyp1b1, Aebp1, Cd209b,
Myoc, Clip1, Nemp2, Prkd3, Gnpda2, Als2cl, Snx7, Adgrd1, Tspo2, Ciita, Slc44a1, Nasp, Selenok, Fcmr, Ggh, Ccdc106, Nckap1l, Rfc4, Ell3, Krt1, Acer1, Gpr143, C17ORF97, Lcmt2, Fabp6,
Megf10, Cd3e, Vsx1, Mtmr2, Pi15, Ano9, Sost, Lrrc61, Itpripl1, Gata4, Sack1e, Serpina10, Ccr3, Or10s1, LOC100129520, Or2t1, Ms4a2, Zfpl1, C2cd4a, Acot1, Mindy2, Tex12, Thbs2, Cftr, Slc25a38,
Taok3, Zdhhc11, CXORF65, Rapgef3, Rbpjl, Tlr3, Mdh1b, Tmem150b, Nat2, Ace2, Brs3, Cry1, Trpm8, Ms4a5, Itga1, CYP4A22, Nek6, ZNF362, Oas2, Asb12, B4galt2, Nfkbid, Lipc, Ptgr1, Cd28,
Uba7, ZNF780B, Tdrd3, Tesk2, Clec4n, Vnn1, Krt25, Coro1a, Sult1b1, Atxn1, Gpr22, Bsnd, C8g, Hpse, Slc35e4, Alox12, Cln6, Bcl2l10, Ube2b, MAGEA11, Pfn4, Slc44a4, Samd8, Bcl2l14, C5ORF47,
MMP23B, C11ORF85, Prrg1, Nt5c1b, Itih1, Polr2g, Zbtb39, Fkbp14, Tktl1, Trappc1, Osmr, Ror2, Calml4, Septin6, Hspb1, Tlr6, Diras2, Il2ra, Cpa1, Prss22, Esr2, Ddx46, Smad3, Pax2, C3ORF58,
Rpp40, Lcp2, Csrp2, Or4d5, C3, Mtx1, Ckmt2, C1qa, Neurod2, Vasn, Mogat1, Def6, C11ORF53, Itprip, Cpn1, Rpl37, TAS2R13, Poli, Grxcr2, Rnf181, Xkr7, Tgm5, Tmem107, Tmprss7, Sec14l3,
Lca5l, Zhx2, Cd40lg, Gbp4, C1ORF52, Stard8, Myf5, Rnase1, Taar2, Nxn, Mark2, C2ORF81, Ubqln3, Ido2, Il17rd, Hoxb9, Cox18, C19ORF18, Gpr183, Tbc1d25, Slc25a45, Elp4, Bicdl2, Ggt6, Zcchc3,
C3ORF30, Ecm2, Tpx2, Rnf133, Mtif3, Mthfs, Ankrd40, Gpatch8, Wdr64, Rnase4, Plec, Fam162b, Sox30, C1ORF162, C19ORF57, Ccr10, Pbx1, Tnfaip8l2, Smpx, Atf7ip2, Ftsj1, C8ORF74, Cfl1, Pla2g2f, Dpep1
